abnormal prostate gland size
Mus musculus (genes given as human orthologs), Harmonizome dataset MPO Gene-Phenotype Associations

anomaly in the average size of the gland in males that secretes part of the seminiferous fluid (Mammalian Phenotype Ontology, MP_0004959)

Link: http://www.informatics.jax.org/searches/Phat.cgi?id=MP:0004959
Set type: phenotype
Association: gene-phenotype associations from phenotyping studies of knockout mice
Measurement: association by various assays depending on phenotype

Genes (30):
- NCOA1 (nuclear receptor coactivator 1)
- UBE3A (ubiquitin protein ligase E3A)
- SRD5A2 (steroid 5 alpha-reductase 2)
- CDKN1B (cyclin dependent kinase inhibitor 1B)
- TMPRSS11A (transmembrane serine protease 11A)
- LHB (luteinizing hormone subunit beta)
- AR (androgen receptor)
- HOXA13 (homeobox A13)
- PTEN (phosphatase and tensin homolog)
- KISS1R (KISS1 receptor)
- RLN1 (relaxin 1)
- EGR1 (early growth response 1)
- NOG (noggin)
- CDKN1A (cyclin dependent kinase inhibitor 1A)
- SCRIB (scribble planar cell polarity protein)
- MSMB (microseminoprotein beta)
- EAF2 (ELL associated factor 2)
- WDR77 (WD repeat domain 77)
- LHCGR (luteinizing hormone/choriogonadotropin receptor)
- GHR (growth hormone receptor)
- STAR (steroidogenic acute regulatory protein)
- AKAP12 (A-kinase anchoring protein 12)
- PSAP (prosaposin)
- CYP19A1 (cytochrome P450 family 19 subfamily A member 1)
- FGFR2 (fibroblast growth factor receptor 2)
- PRLR (prolactin receptor)
- LHX3 (LIM homeobox 3)
- NKX3-1 (NK3 homeobox 1)
- PRL (prolactin)
- PLAG1 (PLAG1 zinc finger)
